microRNA set: Fbxo8
Species: Mus musculus
Database: miEAA, miRTarBase mature

microRNAs (2):
mmu-miR-190a-5p, mmu-miR-19b-3p
